Organism: Homo sapiens
Source: ENCORI (starBase), predicted sites supported by Argonaute CLIP-seq

Targets (1647):
NT5E, NAGA, TMEM9B, FAM168B, FBXO32, MAP4K4, CPSF2, DOCK5, MAL2, LIFR, CD55, PAX9, SREK1, TOB1, USP9X, ZNF260, TNKS, CNTNAP1, GAP43, FOXN3, TIA1, CAMK2A, CD69, CPLX1, IL10RB,
AIDA, ATRNL1, CLK3, NFYC, FADD, PCDH11X, EPG5, NHLRC2, ADGRG6, CLDN12, HGSNAT, RPE, TEF, XYLT2, SIRT6, PPP1R12A, BCL11B, TMEM127, GRHL2, REST, PRDX3, APPL1, CACNA1I, ZNF772, TOR1AIP2,
MECP2, SIRPA, ZMAT3, RNF214, GATM, TRIM71, TFRC, COPS2, ZNF207, SLC11A2, DUSP1, NUAK2, SUMF2, ACOX1, ULK1, SSR2, PSMB6, BLTP1, USP11, NCKAP5, RGL1, CCNE2, ARHGAP24, TPM1, AGFG1,
NDFIP1, PNMA1, PPP1R15B, AP1AR, ZNF506, ADD3, SGK1, SLC7A6, GART, NOL4L, IBTK, RFX1, B4GALT1, TOR1B, MTDH, PTAR1, IGFBP5, HDHD2, AIFM1, COX20, CCNC, PTBP3, LATS2, CD44, HNRNPA1,
G2E3, TRAM2, STX17, STAU2, RNF157, HOXD13, SPSB1, DDI2, FAM76B, LARGE1, CENPN, VPS18, YOD1, SHE, ATP5PB, GTF2E2, BCL2L11, WEE1, GRHL1, BLTP3A, RBM27, ASH1L, RAPH1, PTPN11, DNAJC5,
JADE1, MAFK, ADAMTSL1, SGPP1, EP400, AP1S3, CCAR1, FBN2, IFITM1, MIER1, SNAP23, GDI2, MIMS1, MRPL37, FNDC3B, CUL4A, PROSER1, POLR1B, IL6ST, OSGIN2, KIF1B, LYSMD4, SMPD1, ILF3, BICD2,
ZBTB11, ZSCAN12, KIAA1671, PDXDC1, SLC24A3, QKI, ZNF217, BMAL2, RUNX1T1, CDC42EP2, SPOPL, TRAPPC2, TBC1D8, DCLK1, HGF, SLC17A6, REG1B, ERGIC2, CEND1, C19orf12, BMP2K, MARK1, PTPRG, PNISR, STXBP1,
MAP4K5, SLC4A7, RPL22, CALM3, SPIDR, QSER1, LRCH1, BRD3, TOP1, COL4A1, BLZF1, PHC3, KIF5B, INSIG2, ZNF507, RPP30, SLC12A2, PTEN, ZNRF2, TEX2, CLN8, AICDA, SYNDIG1, BRWD1, RIC3,
ARG1, TNFRSF10B, CYLD, IKZF2, GTF3C4, TFPI2, NRAS, PRKAB2, RAB14, ZCCHC2, RNF13, ABCA1, POLK, ANGEL2, LMNB1, ACVRL1, MOAP1, SVIP, ATP5MJ, RALYL, OTUD6B, FAM174A, ANXA7, NPC1, GPRC5A,
LAMP2, HECTD2, OLFM1, WDR20, DENND4B, NCOA7, MED29, RBFOX2, MYO1C, UBIAD1, VAT1, CAMTA1, PKP4, RREB1, ATP6V1A, STEAP3, SYPL1, MSL1, ESM1, ADCY3, ZSCAN18, CNIH1, SPRYD4, JOSD1, RAB3B,
NAB1, PSMD5, RAB5A, CIC, FAM120A, F2RL1, BMPR2, EPS8, TARBP1, CDC42BPA, BICC1, SERTAD2, ADCY9, PFKM, TGM2, SLC6A1, RABGAP1L, VCPKMT, CPD, KLF6, ELOVL4, UBXN1, TCF4, PLEKHA5, CUX1,
ZCCHC14, EID2B, GATA2, C4orf46, ATMIN, CLCC1, INO80E, HMGCR, ZNF530, EPDR1, TM2D2, OCIAD1, MACIR, SMIM11, FBXO30, ANAPC13, AGO1, TAF1, GPM6B, VPS54, PDS5B, MBD2, RPL37, WDR81, AZIN1,
PDE10A, SRL, TESK1, GPBP1L1, WDR26, SBNO2, CDKN1A, RNF144B, TGIF2, TULP4, AGGF1, ADRB1, NEDD4L, ITGAV, RASAL2, PIK3CB, TNFRSF13B, ESRP1, NUCKS1, MCM2, DNAAF9, PLIN4, PRNP, SMIM12, HAPSTR1,
REV3L, PLEKHA1, ATXN7, CYB561A3, TNRC6B, RFX7, KCNA1, NKAPD1, FAM135A, ELOA, ASB7, GPATCH8, TPMT, COL27A1, CXorf38, DPYSL3, DCAF8, CXXC5, APMAP, UQCRB, SLC26A2, STYX, EPB41L3, ZFYVE21, FCHO2,
MBOAT1, ARL10, PMM2, CEBPB, NECAP1, TMEM121B, FBXW11, CNTN1, CD47, PIK3R3, KLHL31, C21orf91, FAM91A1, PPIC, FECH, RECK, GOLGA1, CTDSPL2, FGD6, UBE2G1, ARHGAP5, LMO2, NSD2, ENPP4, SAR1B,
TNPO3, H3-3B, MYO1B, CASP3, TGFB1I1, ZEB2, HOXC8, ZHX1, MAP9, PPP1R3D, SERBP1, CCDC85A, CLTA, AHR, MYO18A, EGFL7, COX8A, HTT, TXNIP, CIAO2A, TMEM87A, ARHGEF17, GTF2A1, MARCHF1, KIAA1549,
MYCL, RNF141, DORIP1, SERTAD4, RANBP9, GOLPH3L, HDIP1, ADD1, TMEM255A, PTAFR, SLX4, EPN2, AFF1, SRPRA, GIT2, SZRD1, ZBTB10, SLC45A3, STOM, BAZ2A, KDM2A, DACT1, NEFL, TTYH3, DICER1,
CNR1, ABCF2, VEZF1, WDFY3, ZSCAN29, ATP10D, ARPP19, INHBB, TMEM47, TENT2, RPS24, RAB18, KPNA5, GRIA1, ZNF24, FBXO28, GREM1, FAT1, TNPO1, ALDH1A3, LIMA1, MTMR4, CD59, NCOA3, ACTR1A,
TAF5L, PCTP, PRKAA1, ISCU, LYSMD3, ZDHHC6, MFHAS1, E2F3, PTGES2, SERTAD3, TRNT1, WDR4, SLC38A1, TMF1, ING3, SOBP, UBE2D1, VPS37B, TRAK2, ARPC2, N4BP2, AURKA, ZNF224, SDC2, MBOAT2,
EZH2, ABCC5, DCAF6, USP21, USP46, CNNM4, MSANTD4, MPPED2, CAPRIN2, ZMIZ1, MFF, SIK2, RAPGEF3, UPF2, NUFIP2, CUTC, WDR43, HOXB8, CDR2L, TMX4, PPID, ZFAND6, SCML2, SCARB2, SHANK3,
LGR4, VIM, EIF3J, EVI5, TMEM242, RHOBTB3, MYT1L, TCEAL4, BTBD2, CLTC, XKR7, KCNK1, CENPF, BCL11A, SNAI2, CBFB, DENND5B, GLYR1, TTC17, ZNF813, ZNF516, MSH2, CHRM2, FNDC3A, GNPDA2,
STS, ARL5B, ERP44, VMP1, ZNF121, VPS4B, GABRA2, SESN3, RTN1, MRS2, ANKRA2, NFIA, GEMIN2, ARRDC4, ARCN1, GSK3B, PLPP3, CBX4, RPRD2, ZNF267, STEAP2, NUTF2, MEAK7, TXLNA, KIT,
BAK1, PSME3, STIL, SEC62, FNIP1, LMBR1, SLC6A14, FBN1, H3-5, MICU1, NEBL, ELK4, DAG1, RRBP1, PTK2, UBE3A, ASF1B, CLDN11, EDEM3, ERLIN2, TECPR2, CALD1, PGAM5, SEC24A, ANP32E,
RBPJ, FAM110C, STRN, BZW1, SRP9, ZNF654, SASH1, CNOT4, LBR, TGIF1, AC068896.1, SSR3, DUSP5, SLC40A1, SLC2A13, FMN2, ATP7B, KCTD2, CAMK1D, EPC2, TMEM263, ARMC1, SLC2A3, ATP6V1B2, BCL7A,
ZNF92, AP000944.5, NAB2, HNRNPA3, JARID2, FKBP1C, ABHD14B, MME, MTPN, TENT4A, NFIX, PCDH1, TOB2, GPR180, PLD1, CHML, BOD1L1, CHTOP, SFMBT2, LYPLA1, EEA1, PITPNA, DKK3, FRS2, FAM171B,
EML4, ATN1, CBL, ATP2B1, MTFMT, ITM2C, NAALADL2, AXL, SPAG5, SLC25A16, TAGAP, NAPB, FOXO3, RPL32, ADRA2A, PCMTD1, IMPA2, VSIG10, RNF217, SV2A, SLC6A15, ITSN2, EIF5B, AKAP10, TMEM98,
NF1, DHTKD1, COL5A1, UST, NEFH, ARHGAP31, CPEB4, RYBP, LARP1, TLCD4, TMEM181, KDM7A, FERRY3, TCP1, LTBP2, FUBP1, NEO1, CCDC186, SAMD8, KLF4, SNAP91, GABARAPL1, PCGF3, DCP1A, SSBP3,
GID4, FUBP3, PPTC7, MIDEAS, SLC37A3, ZNF430, STX6, HYCC2, FBXW7, ATL3, SLC4A4, NKX3-1, TXNRD1, AL121758.1, DENND6A, GPD2, DDX3Y, ANKIB1, NEMP1, S100A2, PTPN12, TACC2, MAST3, SHISA5, MIA3,
CFL2, TRIM25, GREB1L, SLC25A36, PITPNB, CARNMT1, CPTP, GSTA4, NF2, FAM220A, ZNF365, RNF44, SREK1IP1, ARID5B, ACTR3, YIPF4, CAND1, ZFC3H1, METAP1, UVRAG, ARMCX5-GPRASP2, HP1BP3, PAIP1, ZFHX3, PWP1,
SRD5A1, CHGA, IREB2, LPL, RFFL, MED19, GLRX3, ZNF273, SLC22A9, SMIM14, SNN, HSPD1, NFYA, PAX5, EFNB3, SLC38A2, TTC9, EGR1, KPNA1, WASL, USP45, RANBP2, ALG10B, SENP2, PAFAH1B1,
ANKRD46, ZNF827, RAB6B, PALLD, USF2, FHIP2A, FMR1, IPO5, ONECUT2, TRAF3, XPNPEP3, LONP2, MKLN1, PHTF2, USP25, STC1, CFAP263, PCNA, MSRB2, ZNF140, VPS36, SPOCK2, G3BP2, RPS6KB1, GLS,
NOLC1, PRPF40A, MAP2K4, GATA3, ERRFI1, MEX3C, TXNL1, MUCL1, RAB29, NFIC, FOXN2, NPTX1, FBXO11, NEXMIF, SKIL, CDK5R1, SLC23A2, DLST, TMED5, SASS6, PCDH20, ANK3, MYH9, MDM2, ITPR1,
SLC16A10, CANX, KLHDC10, COL12A1, CCT6A, DYRK2, UBXN4, CDC27, FOXG1, SGK3, MAP1B, FBXO33, SYTL5, REXO1, ARRDC3, EMB, PDZD8, GALNT7, ITGB3, PYGO2, PAQR3, TRIP13, MCOLN2, ATP2A2, CD276,
BTG2, MAN2A1, HNRNPA2B1, ZBTB18, MEIS3, RNF166, EGFR, KHNYN, MKRN2, MED13, SORBS1, PVR, PAWR, FNIP2, ZNF689, SETD5, HACD3, CD9, MORC3, PKDCC, GRAMD2B, HACE1, TSC1, GAN, NOVA1,
UBE2W, CPNE3, ETAA1, MYO5A, PPP4R2, KLC1, XRN1, SESTD1, RAB8B, TRIAP1, UGP2, CPEB3, KAT6A, PRELID3B, OGFOD1, PPIP5K2, ZNF791, SEMA3A, WASF3, NRF1, TES, STAM, KDELR2, MACROH2A1, SYN2,
PDHB, SLAIN2, RB1, SETD2, TAF15, PDE8A, PMEPA1, ANGPTL2, TLR4, SLFN5, MAPK1IP1L, ROBO1, STRN3, MET, LRRC8B, SPARC, GCLC, RPSA, CEP20, AARS1, SMIM26, ZNF521, ADO, PPAT, YAP1,
AMOTL2, ZDHHC5, ARK2N, RNF38, FUT8, DMD, AC136475.9, RAP2B, PSD3, PER2, RORA, PAM, KCNC4, HOXA9, DPYSL2, NAMPT, RSBN1, ULBP2, MRFAP1L1, EEF2K, CADM2, UBE2Q2, ARF4, ZNF532, WNT5A,
ARHGAP29, RBAK, CEP350, ABI1, HEG1, STAT2, IL2RB, ZNF322, ABHD12, ACVR2B, LMBR1L, OSBPL9, FAM111A, CNKSR2, SYNJ1, ARHGEF10, SOX11, CYRIB, PPP1R12B, SF1, MIS12, VEZT, ZNF721, SLC9A1, SEC63,
VCL, NEK7, MCL1, VAMP2, SETD7, GLCCI1, AC093884.1, JRKL, MOB4, CDC37L1, SETD1B, TRAFD1, HERPUD2, GOLGA4, P3H3, ROBO2, PDPN, PHLPP2, SHPRH, HELZ, NCK2, PLP2, LNPK, ABLIM1, TGFBR1,
LATS1, NFYB, PRDM15, RBM10, HLF, KLHL14, TEAD1, ARID1B, TPCN1, SLC30A7, AP1M2, HIPK1, DDIT4, ZNF595, DMXL1, EP300, USP44, ASAP1, CASD1, LYRM7, PTPN3, LRCH2, LAMA4, ABHD2, HRH1,
DUSP10, PIK3C2A, ARIH2, BRMS1L, CCL22, EEIG1, GNAQ, POLR2M, AL592490.1, CHP1, ZC2HC1A, SLC9A2, ABL2, IL1R1, TASOR, ADAM19, PEX5, SH3D19, S1PR1, ERBIN, DCP2, RNF103, RAD21, GBP3, HNRNPH1,
GRAMD4, CENPK, EEF1E1, NLK, CCND2, NDUFA1, IGF2, CHMP7, ATP2B4, RAC1, ITGA5, CIDEC, MTF1, FAM20C, KIFBP, HAND1, GRAMD1B, RAP1B, CHD9, SSH1, GATAD2B, CDH1, TPD52, CDC42SE2, SLC46A3,
CBLN4, FHL2, BAZ2B, EVX2, NOL11, DPY19L4, MTF2, SOCS5, ZNF253, MACF1, NR3C1, VCF1, MTMR1, DNAJB9, GOLGA8A, TRIO, SEC24C, ATP8B2, GFPT1, TMED10, PDE3B, TAB2, MARCKS, SLC7A11, APH1B,
DDX3X, CHKA, RAB11FIP1, RNF215, PEX3, IRS2, NBR1, NR1D2, LAPTM4A, FAR1, ADGRL4, IFNAR2, IDH1, GDF11, MYEOV, TP53, RBM39, KDSR, TMEM128, DIDO1, ESR1, TENT4B, ZNF512B, MBD1, FZD4,
RBFOX1, GGA3, THAP9, GNPDA1, HAND2, EDIL3, TMEM50A, GOLM2, DHFR, PFN2, MTHFD2, KLF2, SUN1, CEP135, CALCOCO2, DSTYK, HIPK3, JMY, RIC1, CPSF6, KLHL18, SATB1, TMEM184B, RAB6A, SLC9A7,
ZNF711, KCTD1, EDEM1, FRYL, EPHA4, PCDH11Y, EN2, ZNF148, EPB41L4A, SCML1, RMND5A, DYNLT3, MTURN, BCL10, MAFG, ZNF804A, TMPO, CNOT2, PNPO, AC098850.3, AC012213.5, DBT, WDR76, DNAJC27, RPL22L1,
USP31, BSDC1, MAP3K2, ZSCAN25, GAA, BTG1, SRPK2, SOX9, ABHD13, POU2AF1, ATP8B1, ZNF776, SLC50A1, AP000295.1, CERK, AFF3, SC5D, EFR3A, GFPT2, HIVEP1, DCUN1D4, ARFGEF2, CSMD1, SLMAP, EIF1,
RPL28, VPS50, ZNF770, NIBAN1, SQLE, TBL1XR1, ITPRID2, SNRPN, YTHDF3, C6orf62, P2RY1, ACAP2, ZFAND5, RNF19A, ATXN1, DDHD2, CREM, METTL2B, MRPS21, MYLIP, SCRN1, PRKCE, TMEM143, LTAP1, NOL7,
BAG5, NUP160, ARIH1, AUTS2, ATRX, MTMR6, SH3BP4, RNF2, TPPP, NFIB, CCND1, CDKN1B, PDCD6IP, COL19A1, RAP1A, IRX2, AFF4, NAPEPLD, FZD10, KMT5B, BPNT2, HNRNPM, SLC1A2, SMAD3, ABHD17C,
SATB2, KLF5, INIP, PLEKHG1, PIK3R1, CDK13, SLC7A1, LRP1B, EEF1AKMT2, POFUT3, SIK1, LPAR1, MLLT10, PSMD14, ADAM10, PLSCR4, TACC1, AHCYL1, MEF2D, PTPN4, RYK, EIF4G2, HNRNPU, XBP1, TBC1D5,
HCN2, CNOT6, MMP16, SRSF3, DNM1L, JPT2, CNEP1R1, ATAD2B, MPP1, NTN4, SIRAL2, RAB1A, SLC16A6, FRY, EIF2AK2, CDK6, ASB1, LIN54, CDH13, HMX3, HECTD1, SEL1L, BSN, PIM1, MOCS2,
ALKBH3, INSR, GXYLT1, CTDSPL, CD46, NSMAF, METTL2A, PRR16, LPP, CELF2, SOCS6, ARL2BP, OTUD4, LTBP1, EIF5, PLCL2, ATOSA, SLC25A32, PELI1, CCDC117, CHERP, CCDC71L, PEAR1, CMBL, DUS2,
TET3, SNAPC1, RNF4, TMEM268, MRPS16, DIRAS1, LIN7C, SOX4, ITGA8, RAB21, NRXN3, PPM1H, TMT1A, TENT5A, AHCTF1, DNAJB12, DKK1, PPP1R3C, EXOC3, CD2AP, DUSP6, FGF5, PCDH9, APLP2, PPP2R5A,
ETS1, BASP1, RGS3, ATP6V1H, SPATA2, FARP1, DENND11, RPL15, ITCH, IGFBP3, PSMD12, MYCBP2, AC009779.3, MRTFB, SRXN1, PIKFYVE, MAP3K21, SBNO1, CCDC144A, ADM, CREB3L2, LCOR, WRNIP1, UBE2Z, CILK1,
TRIP11, SLC25A10, DAAM1, SCG5, GNG12, IDH3A, SMG1, AP1G1, NFATC2IP, SFXN1, LDHB, ZNF714, FZD6, USP28, ENTPD4, PIGA, TRIM36, LGALS3BP, STX16, LIMCH1, TNFRSF19, SELENOT, HBS1L, AC132217.2, TTPAL,
KIF20A, INO80D, CDK16, PALM2AKAP2, SEPTIN8, ADARB2, CDC6, CST3, PRDX5, INSM1, CHST12, SYT1, RAB3C, INSIG1, ZNF469, PLPPR4, CACNA2D1, MIB1, ABCD3, C6orf120, PCNX4, SMAD6, TCFL5, COL1A2, EXOC5,
FBXO21, RNF11, SMU1, KLHL42, PEAK1, ATF7IP, PROX1, RNF125, DENND1B, CLIC4, KDM4B, EFNB2, GNS, CREB1, MAP3K20, OTUD3, BRPF3, DSEL, CREB5, SPECC1L, ITPRIPL2, MAT2B, ATOX1, PTPRJ, SCAF11,
KLF3, OPA3, MIER3, ZFHX4, CHCHD10, BCAT2, KLHL11, LHFPL6, EMCN, MTMR9, GUCY1A1, HOXD1, CCSER2, MYNN, TM9SF3, PITPNM2, TBC1D4, PPP1R2, NAA30, DOCK9, DPY30, EGR2, SMAD7, WASHC5, E2F7,
TNS1, NUP43, CISD2, LHFPL2, RAP2A, SLC39A6, ADI1, CRKL, OTULIN, GIPC1, ZNF292, FAS, SKI, LONRF3, YIPF5, GLCE, TMC7, PAPOLA, CHIC1, ELL2, BCAT1, ZHX2, AC091959.1, MAST4, ANTXR1,
C11orf24, EFNA5, PTGER4, SACM1L, PPARA, KITLG, PPCS, C5orf24, GPRASP3, SYBU, SH2B3, CMTR2, CGGBP1, WWP2, FBXO41, PPM1L, GOLGA8B, RPS6KA4, GATA6, AGPAT5, STX11, SMURF1, CXCL5, LEPROTL1, CSF3,
ZDHHC21, CCNG1, ALG10, AFAP1, KLHL15, GABPB1, TTC28, ABI3BP, NCOA2, KATNIP, CEBPA, RRN3, JUN, ANKRD13C, RBM47, PIP5K1C, NFAT5, HMGA2, PARD3B, LURAP1L, FKBP14, NPTN, RBL2, EIF1AX, RPL26L1,
NUDT21, GPR137B, PAK2, PDE4D, C2orf69, ZNF585B, TMEM267, PI15, ELOVL6, NSD3, CLSPN, MBNL1, CNKSR3, ZBTB20, FAM219A, ATP11C, PGRMC2, RASSF3, HERC4, ARID3A, CPEB2, ZBTB7A, PNRC2, CDC42, ATP6V0A2,
PTGFRN, DST, PAPSS2, ST3GAL2, DNAJC30, COG3, NOM1, HMGCS2, GOLGA3, PUS7L, FGF2, SNX18, PPP1R37, PLAG1, PLEKHB2, MAP4K3, ZBTB34, CBR4, GSE1, CAVIN2, RICTOR, ZRANB2, VMA21, GANAB, TMCC3,
PLEKHG3, ASPH, FGFR3, SLC12A5, SACS, RBBP6, CLGN, SNX10, NPNT, ENTPD5, HECW2, KAT2B, MPHOSPH8, UBAC2, SDE2, FXR1, ARF1, WDR72, KLHL3, CCDC85C, AGO4, CALU, FST, RAB12, SNAI1,
UTP15, USP34, NXPE3, FKBP1A, ASXL2, EZH1, RDH10, LRRC58, ITM2B, RHPN2, KBTBD11-OT1, PRKAA2, TMCC1, YWHAH, SNX13, PLAGL2, CNRIP1, GOLGA7, ARL1, HOXD10, ZNF264, SLC25A45, TPM4, DCN, SRRM4,
PPP1R12C, SUPT16H, SHCBP1, ATP13A3, UBTD2, STAG2, FOSL2, DSC3, ITGA6, MOB3B, DAB2IP, BCL9, GOLM1, MAN1A1, HAS2, STARD7, MARS1, SH3PXD2A, RGS5, CLCN5, SLAIN1, TRAK1

microRNA: hsa-miR-92a-3p
